Relations of Homo sapiens H2BC18 in curated interaction databases, through Pathway Commons

H2BC18 interacts with ABCE1 (BioGRID) [PMID 25659154]; ADARB1 (BioGRID) [PMID 32433965]; AGR2 (BioGRID) [PMID 30575818]; ARHGAP24 (BioGRID) [PMID 36168627]; ASXL2 (BioGRID) [PMID 33995658]; BAG2 (IntAct/BioGRID) [PMID 30021884]; BRD3 (BioGRID) [PMID 30554943]; BTF3 (BioGRID) [PMID 33644029]; C2orf68 (IntAct/BioGRID) [PMID 30021884]; CCNF (BioGRID) [PMID 33729478]; CD81 (BioGRID) [PMID 23463506]; CDH19 (IntAct/BioGRID) [PMID 30021884]; CIR1 (IntAct/BioGRID) [PMID 30021884]; CUL4B (BioGRID) [PMID 28225217]; DCPS (BioGRID) [PMID 29478914]; DDRGK1 (BioGRID) [PMID 32807901]; DLGAP4 (IntAct/BioGRID) [PMID 30021884]; DNAH10 (IntAct/BioGRID) [PMID 30021884]; DOK2 (IntAct/BioGRID) [PMID 31980649]; ELK4 (IntAct/BioGRID) [PMID 31980649]; EMX2 (IntAct/BioGRID) [PMID 30021884]; FAIM (IntAct/BioGRID) [PMID 30021884]; FHAD1 (IntAct/BioGRID) [PMID 30021884]; FLNC (IntAct/BioGRID) [PMID 30021884]; FOLR1 (BioGRID) [PMID 34185411].
H2BC18 interacts with FRMD4A (IntAct/BioGRID) [PMID 30021884]; FST (IntAct/BioGRID) [PMID 30021884]; FUT8 (IntAct/BioGRID) [PMID 30021884]; GARIN5B (IntAct/BioGRID) [PMID 30021884]; GID8 (IntAct/BioGRID) [PMID 30021884]; GNL3L (IntAct/BioGRID) [PMID 30021884]; GPATCH8 (IntAct/BioGRID) [PMID 30021884]; GPR179 (IntAct/BioGRID) [PMID 30021884]; GRB2 (IntAct/BioGRID) [PMID 31980649]; H1-1 (IntAct/BioGRID) [PMID 30021884]; H1-2 (BioGRID) [PMID 33961781]; H1-5 (IntAct/BioGRID) [PMID 30021884]; H2AC4 (IntAct/BioGRID) [PMID 30021884]; H2AC8 (IntAct/BioGRID) [PMID 30021884]; H2AX (IntAct/BioGRID) [PMID 30021884]; H2AZ1 (IntAct/BioGRID) [PMID 30021884]; H2AZ2 (IntAct/BioGRID) [PMID 30021884]; H2BC10 (BioGRID) [PMID 34079125]; H2BC21 (IntAct/BioGRID) [PMID 30021884]; H2BC4 (BioGRID) [PMID 34079125]; H2BC6 (BioGRID) [PMID 34079125]; H2BC7 (BioGRID) [PMID 34079125]; H2BC8 (BioGRID) [PMID 34079125]; H3C1 (BioGRID) [PMID 34079125]; H3C10 (BioGRID) [PMID 34079125].
H2BC18 interacts with H3C11 (BioGRID) [PMID 34079125]; H3C12 (BioGRID) [PMID 34079125]; H3C2 (BioGRID) [PMID 34079125]; H3C3 (BioGRID) [PMID 34079125]; H3C4 (BioGRID) [PMID 34079125]; H3C6 (BioGRID) [PMID 34079125]; H3C7 (BioGRID) [PMID 34079125]; H3C8 (BioGRID) [PMID 34079125]; H4C1 (IntAct/BioGRID) [PMID 30021884]; H4C11 (IntAct/BioGRID) [PMID 30021884]; H4C12 (IntAct/BioGRID) [PMID 30021884]; H4C13 (IntAct/BioGRID) [PMID 30021884]; H4C14 (IntAct/BioGRID) [PMID 30021884]; H4C15 (IntAct/BioGRID) [PMID 30021884]; H4C16 (IntAct/BioGRID) [PMID 30021884]; H4C2 (IntAct/BioGRID) [PMID 30021884]; H4C3 (IntAct/BioGRID) [PMID 30021884]; H4C4 (IntAct/BioGRID) [PMID 30021884]; H4C5 (IntAct/BioGRID) [PMID 30021884]; H4C6 (IntAct/BioGRID) [PMID 30021884]; H4C8 (IntAct/BioGRID) [PMID 30021884]; H4C9 (IntAct/BioGRID) [PMID 30021884]; HEXIM1 (BioGRID) [PMID 29845934]; HMGA1 (IntAct/BioGRID) [PMID 30021884]; HMGN1 (IntAct/BioGRID) [PMID 30021884].
H2BC18 interacts with HMGN2 (IntAct/BioGRID) [PMID 30021884]; HSPA1A (BioGRID) [PMID 32687490]; HSPA1B (BioGRID) [PMID 32687490]; HSPA7 (IntAct/BioGRID) [PMID 30021884, 32687490]; ICAM1 (BioGRID) [PMID 23463506]; IGSF8 (BioGRID) [PMID 23463506]; IKZF2 (IntAct/BioGRID) [PMID 30021884]; IL1RAP (IntAct/BioGRID) [PMID 30021884]; ISCA1 (IntAct/BioGRID) [PMID 30021884]; ITGA4 (BioGRID) [PMID 22623428]; KAT6A (BioGRID) [PMID 33995658]; KCNQ5 (IntAct/BioGRID) [PMID 30021884]; KPNA4 (IntAct) [PMID 22810585]; LARP7 (BioGRID) [PMID 29845934]; LCK (IntAct/BioGRID) [PMID 31980649]; LINC00624 (BioGRID) [PMID 36252997]; LRCH4 (IntAct/BioGRID) [PMID 30021884]; MAGIX (IntAct/BioGRID) [PMID 30021884]; MAP1B (BioGRID) [PMID 35777956]; MAPK7 (IntAct/BioGRID) [PMID 31980649]; MCM2 (BioGRID) [PMID 25963833]; MCM5 (BioGRID) [PMID 25963833]; MECP2 (IntAct/BioGRID) [PMID 28514442, 33961781]; MEPCE (BioGRID) [PMID 29845934]; MVP (IntAct/BioGRID) [PMID 30021884].
H2BC18 interacts with MYC (BioGRID) [PMID 35013218]; MYCN (BioGRID) [PMID 35013218]; MYO10 (BioGRID) [PMID 36861887]; NLRP10 (IntAct/BioGRID) [PMID 30021884]; NR2C2 (BioGRID) [PMID 30463901]; OVCH1 (IntAct/BioGRID) [PMID 30021884]; PAGE4 (BioGRID) [PMID 32698014]; PDZD7 (IntAct/BioGRID) [PMID 30021884]; PHF10 (IntAct/BioGRID) [PMID 30021884]; PIK3C2B (IntAct/BioGRID) [PMID 30021884]; PINK1 (BioGRID) [PMID 31300519]; PLA2G4F (IntAct/BioGRID) [PMID 30021884]; PRKN (BioGRID) [PMID 32929329, 35256949]; PRPF31 (IntAct/BioGRID) [PMID 30021884]; PRPF8 (IntAct/BioGRID) [PMID 30021884]; PRPSAP2 (IntAct/BioGRID) [PMID 30021884]; PRRC2B (IntAct/BioGRID) [PMID 30021884]; PSMD14 (BioGRID) [PMID 30745168]; RBM34 (IntAct/BioGRID) [PMID 28514442, 33961781]; RIOK1 (BioGRID) [PMID 21081503]; RPL10A (IntAct/BioGRID) [PMID 26186194, 28514442, 33961781]; RPL11 (BioGRID) [PMID 33961781]; RPL7A (BioGRID) [PMID 33961781]; RPS27A (BioGRID) [PMID 30021884]; RPS3A (IntAct/BioGRID) [PMID 30021884].
H2BC18 interacts with RSPO1 (IntAct/BioGRID) [PMID 30021884]; RUBCN (IntAct/BioGRID) [PMID 30021884]; SH2D4A (IntAct/BioGRID) [PMID 30021884]; SH3BP4 (IntAct/BioGRID) [PMID 30021884]; SPON2 (IntAct/BioGRID) [PMID 30021884]; SPRTN (BioGRID) [PMID 23254330]; SRGAP2 (IntAct/BioGRID) [PMID 30021884]; SRSF1 (IntAct) [PMID 19116412]; SRSF5 (BioGRID) [PMID 33961781]; THAP12 (IntAct/BioGRID) [PMID 30021884]; TMPO (BioGRID) [PMID 28902428]; TRIM67 (BioGRID) [PMID 36215168]; TTN (IntAct/BioGRID) [PMID 30021884]; UBA52 (IntAct/BioGRID) [PMID 30021884]; UBB (BioGRID) [PMID 30021884]; UBC (BioGRID) [PMID 30021884]; UBE3A (IntAct/BioGRID) [PMID 30021884]; UFL1 (BioGRID) [PMID 32807901]; USF3 (IntAct/BioGRID) [PMID 30021884]; USP45 (IntAct/BioGRID) [PMID 30021884]; VCP (BioGRID) [PMID 35562734]; VIRMA (BioGRID) [PMID 29507755]; VPS54 (IntAct/BioGRID) [PMID 30021884]; YWHAZ (IntAct) [PMID 15161933]; YY1 (IntAct/BioGRID) [PMID 30021884].
H2BC18 interacts with ZC3H10 (BioGRID) [PMID 33961781]; ZNF330 (BioGRID) [PMID 34079125]; ZNF653 (IntAct/BioGRID) [PMID 30021884].